microRNA set: ZHX1
Species: Homo sapiens
Database: miEAA, NPInter mature

microRNAs (128):
- hsa-miR-330-3p
- hsa-miR-382-3p
- hsa-miR-378d
- hsa-miR-424-5p
- hsa-miR-183-3p
- hsa-miR-26b-3p
- hsa-miR-33a-3p
- hsa-miR-513a-3p
- hsa-miR-320b
- hsa-miR-1251-5p
- hsa-miR-491-3p
- hsa-miR-96-5p
- hsa-miR-1271-5p
- hsa-miR-381-3p
- hsa-miR-487a-3p
- hsa-miR-4307
- hsa-miR-876-5p
- hsa-miR-124-3p
- hsa-miR-423-5p
- hsa-miR-378h
- hsa-miR-4262
- hsa-miR-148a-3p
- hsa-miR-296-3p
- hsa-miR-6866-3p
- hsa-miR-378f
- hsa-miR-3163
- hsa-miR-211-3p
- hsa-miR-33b-3p
- hsa-miR-363-5p
- hsa-miR-363-3p
- hsa-miR-1244
- hsa-miR-138-2-3p
- hsa-miR-488-3p
- hsa-miR-144-3p
- hsa-miR-96-3p
- hsa-miR-509-3-5p
- hsa-miR-1183
- hsa-miR-382-5p
- hsa-miR-586
- hsa-miR-1278
- hsa-miR-449a
- hsa-miR-195-3p
- hsa-miR-136-3p
- hsa-miR-16-1-3p
- hsa-miR-422a
- hsa-miR-199b-3p
- hsa-miR-140-3p
- hsa-miR-222-3p
- hsa-miR-1253
- hsa-miR-449b-3p
- hsa-miR-378e
- hsa-miR-143-3p
- hsa-miR-300
- hsa-miR-378c
- hsa-miR-1249-3p
- hsa-miR-326
- hsa-miR-27b-3p
- hsa-miR-223-3p
- hsa-miR-4429
- hsa-miR-509-3p
- hsa-miR-3184-3p
- hsa-miR-6835-3p
- hsa-miR-503-3p
- hsa-miR-4273
- hsa-miR-302f
- hsa-miR-17-3p
- hsa-miR-20a-3p
- hsa-miR-199a-5p
- hsa-miR-25-3p
- hsa-miR-93-3p
- hsa-miR-202-3p
- hsa-miR-92b-3p
- hsa-miR-378i
- hsa-miR-142-3p
- hsa-miR-130b-3p
- hsa-miR-182-3p
- hsa-miR-548s
- hsa-miR-323a-3p
- hsa-miR-204-3p
- hsa-miR-3129-5p
- hsa-miR-1224-3p
- hsa-miR-34c-5p
- hsa-miR-429
- hsa-miR-92a-1-5p
- hsa-miR-103a-2-5p
- hsa-miR-205-5p
- hsa-miR-526b-3p
- hsa-miR-106a-3p
- hsa-miR-367-3p
- hsa-miR-3185
- hsa-miR-188-3p
- hsa-miR-15b-5p
- hsa-miR-4255
- hsa-miR-497-3p
- hsa-miR-199a-3p
- hsa-miR-32-3p
- hsa-miR-5195-3p
- hsa-miR-200c-3p
- hsa-miR-3167
- hsa-miR-20b-3p
- hsa-miR-4325
- hsa-miR-6088
- hsa-miR-543
- hsa-miR-199b-5p
- hsa-miR-320d
- hsa-miR-378b
- hsa-miR-3168
- hsa-miR-1271-3p
- hsa-miR-21-3p
- hsa-miR-34a-3p
- hsa-miR-4282
- hsa-miR-378a-5p
- hsa-miR-219a-5p
- hsa-miR-154-3p
- hsa-miR-590-3p
- hsa-miR-1197
- hsa-miR-328-3p
- hsa-miR-19b-1-5p
- hsa-miR-574-3p
- hsa-miR-320c
- hsa-miR-151a-3p
- hsa-miR-200b-5p
- hsa-miR-125b-2-3p
- hsa-miR-448
- hsa-miR-145-3p
- hsa-miR-548c-3p
- hsa-miR-4770
- hsa-miR-9-5p
